Organism: Homo sapiens
Source: miEAA, GO Annotations indirect mature

microRNAs (70):
- hsa-miR-106a-5p
- hsa-miR-106b-5p
- hsa-miR-1184
- hsa-miR-1228-3p
- hsa-miR-138-2-3p
- hsa-miR-140-3p
- hsa-miR-142-5p
- hsa-miR-17-5p
- hsa-miR-197-3p
- hsa-miR-20a-5p
- hsa-miR-20b-5p
- hsa-miR-26b-5p
- hsa-miR-3174
- hsa-miR-3187-3p
- hsa-miR-342-3p
- hsa-miR-3609
- hsa-miR-3613-3p
- hsa-miR-3659
- hsa-miR-3663-5p
- hsa-miR-3691-3p
- hsa-miR-371a-5p
- hsa-miR-371b-5p
- hsa-miR-372-5p
- hsa-miR-373-5p
- hsa-miR-378a-5p
- hsa-miR-383-3p
- hsa-miR-4293
- hsa-miR-4325
- hsa-miR-4418
- hsa-miR-4435
- hsa-miR-4454
- hsa-miR-4658
- hsa-miR-4668-3p
- hsa-miR-4701-5p
- hsa-miR-4716-5p
- hsa-miR-4755-3p
- hsa-miR-4781-3p
- hsa-miR-4796-3p
- hsa-miR-509-3-5p
- hsa-miR-509-5p
- hsa-miR-5186
- hsa-miR-519a-3p
- hsa-miR-519b-3p
- hsa-miR-519c-3p
- hsa-miR-519d-3p
- hsa-miR-526b-3p
- hsa-miR-548ah-5p
- hsa-miR-548s
- hsa-miR-5590-3p
- hsa-miR-574-5p
- hsa-miR-588
- hsa-miR-6131
- hsa-miR-615-3p
- hsa-miR-616-5p
- hsa-miR-649
- hsa-miR-6501-3p
- hsa-miR-6721-5p
- hsa-miR-6767-3p
- hsa-miR-6790-3p
- hsa-miR-6790-5p
- hsa-miR-6821-3p
- hsa-miR-6843-3p
- hsa-miR-6848-3p
- hsa-miR-7153-3p
- hsa-miR-7156-3p
- hsa-miR-767-5p
- hsa-miR-7703
- hsa-miR-7977
- hsa-miR-93-5p
- hsa-miR-95-5p

microRNA set: extracellular negative regulation of signal transduction (GO:1900116)
